Organism: Homo sapiens
Source: Enrichr library Pfam InterPro Domains
Set type: genes whose proteins contain a domain or belong to a family
Resource: ftp://ftp.ebi.ac.uk/pub/databases/interpro/

Genes (234):
ABR, ACAP1, ACAP2, ACAP3, ADAP1, ADAP2, AFAP1, AFAP1L1, AFAP1L2, AGAP1, AGAP11, AGAP2, AGAP3, AGAP4, AGAP7P, AKAP13, AKT1, AKT2, AKT3, ANLN, APBB1IP, APPL1, APPL2, ARAP1, ARAP2,
ARAP3, ARHGAP10, ARHGAP12, ARHGAP15, ARHGAP21, ARHGAP22, ARHGAP24, ARHGAP25, ARHGAP26, ARHGAP27, ARHGAP9, ARHGEF16, ARHGEF18, ARHGEF19, ARHGEF2, ARHGEF26, ARHGEF3, ARHGEF39, ARHGEF4, ARHGEF5, ARHGEF6, ARHGEF7, ARHGEF9, ASAP1, ASAP2,
ASAP3, BMX, BTK, CADPS, CADPS2, CDC42BPA, CDC42BPB, CDC42BPG, CERT1, CIT, CNKSR1, CNKSR2, CYTH1, CYTH2, CYTH3, CYTH4, DAB2IP, DAPP1, DEF6, DGKD, DGKH, DGKK, DNM1, DNM2, DOCK10,
DOCK11, DOCK9, DOK1, DOK2, DOK3, DOK4, DOK5, DOK6, EXOC8, FARP1, FARP2, FERMT1, FERMT2, FERMT3, FGD1, FGD2, FGD3, FGD4, FGD6, GAB1, GAB2, GAB3, GAB4, GRB10, GRB14,
GRB7, GRK2, GRK3, IPCEF1, IPR001849, IRS1, IRS2, IRS4, ITK, ITSN1, ITSN2, KALRN, KIF1A, KIF1B, MCF2, MCF2L, MCF2L2, MPRIP, MYO10, NET1, NGEF, OBSCN, OPHN1, OSBP, OSBP2,
OSBPL10, OSBPL11, OSBPL3, OSBPL5, OSBPL6, OSBPL7, OSBPL8, OSBPL9, PHETA1, PHETA2, PHLDA2, PHLDA3, PHLDB1, PHLDB2, PHLPP1, PLCD1, PLCD4, PLCG1, PLCG2, PLCH1, PLCH2, PLCL1, PLCL2, PLD1, PLD2,
PLEK, PLEK2, PLEKHA1, PLEKHA2, PLEKHA3, PLEKHA4, PLEKHA5, PLEKHA6, PLEKHA7, PLEKHA8, PLEKHB1, PLEKHB2, PLEKHF1, PLEKHF2, PLEKHG1, PLEKHG2, PLEKHG3, PLEKHG4, PLEKHG4B, PLEKHG5, PLEKHG6, PLEKHG7, PLEKHH1, PLEKHH2, PLEKHH3,
PLEKHJ1, PLEKHM1, PLEKHM2, PLEKHM3, PLEKHO1, PLEKHO2, PREX1, PREX2, PRKD1, PRKD2, PRKD3, PSD, PSD2, PSD3, PSD4, RALGPS1, RALGPS2, RAPH1, RASA1, RASA2, RASA3, RASAL1, RASGRF1, RASGRF2, ROCK1,
ROCK2, RTKN, RTKN2, SBF1, SBF2, SH2B1, SH2B2, SH2B3, SH3BP2, SKAP1, SKAP2, SNTA1, SNTB1, SNTB2, SOS1, SPATA13, SPTBN1, SPTBN2, SPTBN4, SPTBN5, STAP1, SWAP70, SYNGAP1, TBC1D2, TBC1D2B,
TEC, TIAM1, TIAM2, TRIO, TRIOBP, VAV1, VAV2, VAV3, VEPH1

Set: PH
